# ZNF589 (zinc finger protein 589)

Organism: Homo sapiens
Source: ChEA3 tissue library, other lower GI
Content: genes co-expressed with the factor in samples of this tissue

Co-expressed genes (299):
ELP3, SLC7A1, HERPUD1, SERPINA5, PPM1H, GRHL2, TRAK1, NRBF2P1, SLAIN1, SYT2, DLG5, SEC14L1, TFCP2L1, SH3YL1, APOL4, AC006116.14, TLE1, CNDP2, IDH1, RANBP17, CTNNA2, NUP153, CELSR1, SQLE, MTARC1,
MRPL3, PRKX, MAP2K6, STX18, PLA2G4F, PHF8, PAPSS1, SORD, PLCH1, DUOX1, HGD, PLCB1, LRRC1, OPRK1, HOMER2, FBXO21, HLA-DOB, IL20RA, SLC25A29, BAG5, HMGN2P15, CMYA5, TMEM101, PKHD1L1, MCCC2,
RAB15, PPA1, TMEM268, TAP2, MMP26, ACSM3, ACP3, GREB1, L3MBTL4, GORASP1, LRP4, ATG16L1, MEGF10, STEAP4, RP11-750I4.2, ZNF652, GGTA1P, ASRGL1, ECI2, ENPP3, ABCA12, SMAD9, AC092664.1, ANK3, ALOX12B,
MERTK, TM7SF3, DEFB104B, AL355480.3, SAT1, NALF2, SERPINB9, AK4, MFSD6, KCNK13, TRPM6, SLC16A1, NEBL, ZNF185, GDF7, DEFB104A, WDR82, STK36, STRBP, RP11-34E5.4, RP11-599B13.9, NT5DC3, HLA-Z, SALL1, SOX7,
ELAPOR1, ABCC5, SORBS2, ZNF436, CES4A, BCKDHB, CWH43, PABPC1L, UPK1B, TTC21B, MNMIP1, ENTREP1, RP11-1315F8.2, MCCC1, BTAF1, SOX17, PCTP, INTS3, MTND2P14, RP11-313P13.4, RP11-471G13.5, RP11-382A18.3, FRAS1, CS, HECTD4,
WHRN, AC006116.13, RP11-193I22.2, RP11-565H13.3, USP9X, WDR77, SLC39A14, AC010975.2, GJB6, CKMT2, MTR, ST3GAL6, SUDS3, TMSB4X, PCSK6, PDZD2, EZH1, ALDH6A1, TMEM132C, VLDLR, MTCO3P35, TEX55, PIKFYVE, TMCC1, PEA15,
RP13-39P12.2, UCK2, SNX30, TFPI2, EYA2, OXCT1, GOLGA8A, ANAPC5, SUFU, RP4-700A9.1, METAP1, NAP1L4P3, ADGRG2, RBM5, VTCN1, ATG12P2, ACSL5, FAM120B, ALPL, RAD54B, SLC15A2, ENTPD3, AARS2, TPD52L1, SLF2,
NDRG2, PCCA, SULT1C5P, B4GALT4, USP53, TDP1, ROS1, LONRF3, DUOXA1, SLC16A6, IFT172, RBMXP4, ATXN1L, BTG3, CLMN, SRRM2, KCNC3, POC1B, RP11-191H23.1, ABCG1, COG4, TRIM22, CHD6, PREP, ADCY7,
TFPI, GMPR, PAQR4, VPS8, ZNF611, PKD1L2, ADH5, RP11-452J6.2, PTK2, ACACA, ANKRD34C, PRXL2A, PITPNM3, GAPDHP49, XDH, AL022345.10, CEACAMP1, RP11-118D22.3, NUP210, MPPED2, ANKRD35, RPL23AP10, HNRNPR, SLC35E2B, PTPN3,
SHISA6, PIGG, AL513122.1, SCNN1A, ACP6, LCNL1, NANOGP2, PKP2, AVPR1B, PARP6, WDR27, HOXB3, SUGP2, AC073465.1, TRIM66, SMS, TESMIN, IKZF2, TMEM131, SIDT1, THEM4, RSRP1, MTND1P16, RPL17P25, KIAA0232,
ZNF662, NPHP3, GRHL1, C9orf152, HIBCH, FSBP, MPZL2, URB1, RPS16P5, GOLGA2P7, MTND3P6, ARHGAP20, PAN2, RPS20P15, GAMTP2, USP54, CTSLP6, CSRP2, GOLGA8B, SYBU, CDC14A, GJB2, LUC7L, WDR73, RPS4XP10,
HSF4, ADAMTS8, WIPI1, XBP1, CILP, EFHC1, TIMM9P1, MARK1, ADCYAP1R1, GOLGB1, ALDH3B2, OGFOD1, OR7E154P, NUS1P2, TBC1D16, NEK1, AC090154.1, TM4SF1, SAMHD1, CEP192, FRYL, FREM2, CTA-369K23.1, RASSF4
